GO term: L-citrulline biosynthetic process
Species: Bos taurus
Database: Gene Ontology annotations
Description: The chemical reactions and pathways resulting in the formation of L-citrulline, N5-carbamoyl-L-ornithine, an alpha amino acid not found in proteins.
Identifier: GO:0019240
Synonyms: citrulline anabolism; citrulline biosynthesis; citrulline formation; citrulline synthesis
Parent terms: is a amino acid biosynthetic process; is a non-proteinogenic amino acid biosynthetic process
Aspect: biological process
Evidence codes: IBA biological aspect of ancestor; IEA electronic annotation

Genes annotated directly (1):
- OTC (ornithine transcarbamylase): involved in, IEA; IBA
